Organism: Rattus norvegicus
Source: miEAA, GO Annotations indirect mature

microRNAs (8):
- rno-miR-30a-5p
- rno-miR-130a-3p
- rno-miR-30c-5p
- rno-miR-290
- rno-miR-30b-5p
- rno-miR-30e-5p
- rno-miR-382-5p
- rno-miR-21-5p

microRNA set: activin binding (GO:0048185)
